Compound: flurbiprofen
Species: Homo sapiens
Database: DSigDB
Evidence: ChEMBL activity

Targets (1):
- PTGS2 (prostaglandin-endoperoxide synthase 2)
